GO term: serotonin receptor signaling pathway
Species: Rattus norvegicus
Database: Gene Ontology annotations
Description: The series of molecular signals generated as a consequence of a serotonin receptor binding to one of its physiological ligands.
Identifier: GO:0007210
Synonyms: serotonin receptor signalling pathway
Parent terms: is a signal transduction; part of cellular response to dopamine
Child terms with annotated genes: adenylate cyclase-activating serotonin receptor signaling pathway (5); serotonin-gated cation-selective signaling pathway (2)
Aspect: biological process
Evidence codes: IBA biological aspect of ancestor; IDA direct assay; IEA electronic annotation; IMP mutant phenotype; ISO sequence orthology

Genes annotated directly (9):
- Htr2b (5-hydroxytryptamine receptor 2B): involved in, IBA
- Htr3b (5-hydroxytryptamine receptor 3B): involved in, ISO
- Slc6a4 (solute carrier family 6 member 4): involved in, IDA PMID:12220705
- Htr7 (5-hydroxytryptamine receptor 7): involved in, IDA PMID:8394362
- Htr3a (5-hydroxytryptamine receptor 3A): involved in, IEA; ISO
- Htr2a (5-hydroxytryptamine receptor 2A): involved in, IBA
- Htr2c (5-hydroxytryptamine receptor 2C): involved in, IBA
- Gper1 (G protein-coupled estrogen receptor 1): involved in, IMP PMID:19095043
- Htr1a (5-hydroxytryptamine receptor 1A): involved in, IMP PMID:11927181; IMP PMID:12149253; ISO

Further genes annotated to more specific terms (4):
- Htr4 (5-hydroxytryptamine receptor 4)
- Htr6 (5-hydroxytryptamine receptor 6)
- Adcy6 (adenylate cyclase 6)
- Gnas (GNAS complex locus)
